Organism: Homo sapiens
Source: Harmonizome dataset HMDB Metabolites of Enzymes
Set type: metabolite
Association: protein-metabolite associations by manual literature curation
Measurement: association by literature curation

Genes (34):
PLB1, LIPG, SLC27A1, APOA1, CEL, MOGAT2, LIPE, MTTP, CETP, CD36, APOA5, PNLIPRP1, CPT1B, PNPLA4, DGAT2, LIPF, MOGAT1, LIPA, PNLIP, P4HB, APOC3, PNLIPRP2, MGLL, CPT2, LPL,
CPT1A, CES1, APOA4, APOE, DGAT1, MOGAT3, APOB, LIPC, PNPLA3

Gene list: TG(18:3(6Z,9Z,12Z)/20:5(5Z,8Z,11Z,14Z,17Z)/22:4(7Z,10Z,13Z,16Z))
Link: http://www.hmdb.ca/metabolites/HMDB53214
